Organism: Mus musculus
Source: PathWhiz, Enrichment Map gene sets
Note: members projected from human orthologs

Genes (6):
Bpnt1, Chst11, Papss2, Sult1a1, Sult2b1, Suox

Pathway: Sulfite Oxidase Deficiency
Identifier: PW000508
